# regulation of autophagy (GO:0010506)

Organism: Caenorhabditis elegans
Source: WormEnrichr library GO Biological Process GeneRIF Predicted zscore
Set type: genes predicted for the term from their co-expression with genes already linked to it

Genes (200):
F18C5.10, gei-4, tsp-17, memo-1, Y82E9BR.14, zfp-1, arrd-25, tir-1, tbx-2, igcm-3, hrpa-2, dlg-1, elt-3, kal-1, ttbk-7, hmg-1.2, ztf-13, pmk-2, W06H8.6, ain-2, ncam-1, dct-1, unc-62, T28B8.1, tlp-1,
pkn-1, pros-1, fbxc-51, asd-2, F20C5.6, sup-37, klc-2, bam-2, efn-2, W04A8.4, sma-9, pha-4, F52G3.1, mig-2, unc-84, F57G12.1, ceh-20, ftt-2, epn-1, F35D2.3, gid-2, smp-1, ctn-1, Y97E10AR.1, unc-83,
lit-1, somi-1, R04E5.8, puf-9, lrch-1, eri-12, T24B8.3, nhr-49, pes-4, F33E2.5, unc-120, rgl-1, pqn-53, ddr-2, unc-115, goa-1, cst-1, hpk-1, frm-7, gmeb-1, dmd-6, mig-10, dpy-27, egl-30, mig-13,
B0250.12, ina-1, nhr-64, scd-1, faxc-1, W03G11.4, nhr-25, bath-9, C17H11.6, F53B3.5, ham-2, dsh-1, unc-129, mec-8, miz-1, elt-6, egl-44, jmjd-3.1, his-71, vhp-1, sdpn-1, Y43F8C.3, nra-3, nlr-1, unc-108,
skr-21, daf-19, vab-23, rab-11.1, aakb-1, let-607, pptr-1, M03D4.4, pdcd-2, F26F12.3, cnb-1, F09C8.2, sdn-1, T14B1.1, F57A8.1, nsy-1, F13E6.1, ptp-1, mob-2, lgl-1, ZC443.3, T09B4.5, M01B2.10, ttyh-1, unc-5,
let-60, syd-2, C35E7.4, F59C12.3, nhr-46, ncx-3, hlb-1, R05G6.10, pmk-3, egl-27, ldb-1, lin-17, sek-1, sup-12, amph-1, apl-1, F54B11.5, syx-3, epc-1, spc-1, C16H3.3, hlh-30, T28F4.1, pat-9, F11D5.1,
R02D5.1, K10C3.4, madd-2, rho-1, cey-1, M163.1, sax-3, ZK484.3, mps-2, attf-4, cap-1, ptp-3, F58D5.5, cnt-2, C05E11.3, EEED8.2, Y119C1B.10, T19C3.4, arx-6, rig-1, tag-196, ags-3, K09F5.6, syd-9, inso-1,
magu-2, ced-10, F53C3.4, dgn-1, hif-1, lin-59, K04B12.2, let-526, nosr-1, atf-6, flcn-1, R03H10.2, vab-3, lin-66, sqst-1, bed-2, zag-1, toca-1, F33G12.6, F38B7.3, nhr-32, nhr-4, ceh-6, skr-19, cwn-2
